Relations of Homo sapiens TSPAN32 in curated interaction databases, through Pathway Commons

TSPAN32 interacts with ATF1 (BIND) [PMID 15806162]; ATF2 (BIND) [PMID 15546613]; BCL3 (BIND) [PMID 15829968]; CHUK (BIND) [PMID 15494311, 15808510]; CREB1 (BIND) [PMID 15806162]; CREBBP (BIND) [PMID 15808510]; CTNNB1 (BIND) [PMID 15592430, 15829968]; E2F1 (BIND) [PMID 11799067, 15574337]; E2F2 (BIND) [PMID 15574337]; E2F3 (BIND) [PMID 15574337]; E2F4 (BIND) [PMID 11799067, 15525513, 15782160]; ELK1 (BIND) [PMID 15806162]; EP300 (BIND) [PMID 15494311]; ERBB2 (BIND) [PMID 15380516]; ERCC3 (BIND) [PMID 15893730]; ESR1 (BIND) [PMID 15808510]; ESX1 (BIND) [PMID 15897875]; GTF2B (BIND) [PMID 15897875]; H3-4 (BIND) [PMID 15494311]; HDAC3 (BIND) [PMID 15494311, 15829968]; IFI35 (BIND) [PMID 15380516]; IKBKB (BIND) [PMID 15494311]; JUN (BIND) [PMID 15546613, 15806162]; KAT5 (BIND) [PMID 15829968]; KLF2 (BIND) [PMID 15735666].
TSPAN32 interacts with MAP3K1 (BIND) [PMID 15829968]; MBD1 (BIND) [PMID 14633992]; MBD2 (BIND) [PMID 14633992]; MBD3 (BIND) [PMID 14633992]; MECP2 (BIND) [PMID 14633992]; MED1 (BIND) [PMID 15989967]; MYC (BIND) [PMID 15856024]; MYCN (BIND) [PMID 15660126]; NCOA3 (BIND) [PMID 15808510]; NCOR1 (BIND) [PMID 15829968]; NCOR2 (BIND) [PMID 15494311]; NFKB1 (BIND) [PMID 15494311, 15829968]; ORC2 (BIND) [PMID 15910003]; PIAS2 (BIND) [PMID 15580267]; POLR2A (BIND) [PMID 15565158, 15808510, 15829968, 15899964]; RB1 (BIND) [PMID 15716956]; RBL2 (BIND) [PMID 15525513]; RELA (BIND) [PMID 15494311, 15652748, 15660126]; RUVBL1 (BIND) [PMID 15829968]; RUVBL2 (BIND) [PMID 15829968]; SERPINB13 (BIND) [PMID 15829968]; SP1 (BIND) [PMID 11988536]; SRF (BIND) [PMID 15806162]; TAB2 (BIND) [PMID 15829968]; TAF1 (BIND) [PMID 15899964, 15988478].
TSPAN32 interacts with UBE2D1 (BIND) [PMID 15494311]; XRCC5 (BIND) [PMID 15910003]; YWHAE (BIND) [PMID 15494311]; ZBTB17 (BIND) [PMID 15856024]; ZBTB33 (BIND) [PMID 15543138].